Organism: Arabidopsis thaliana
Source: AGRIS AtRegNet

DAP-seq targets, PMID 27203113 (199):
AAC1, ABCG6, ADF2, ANNAT1, APY1, ARFA1E, ARL2, AT1G01230, AT1G04540, AT1G08315, AT1G08910, AT1G13880, AT1G14200, AT1G20110, AT1G21740, AT1G22180, AT1G31900, AT1G34020, AT1G35430, AT1G46552, AT1G48800, AT1G56220, AT1G64628, AT1G67930, AT1G68200,
AT1G68490, AT1G72190, AT1G72690, AT1G74205, AT1G80290, AT2G01023, AT2G10950, AT2G12385, AT2G12390, AT2G12505, AT2G16405, AT2G18110, AT2G19790, AT2G23330, AT2G25250, AT2G25350, AT2G30120, AT2G32070, AT2G33320, AT2G33435, AT2G34585, AT2G36090, AT2G40620, AT2G44310, AT2G44600,
AT2G44730, AT2G46560, AT3G01260, AT3G01360, AT3G02070, AT3G06310, AT3G14960, AT3G16160, AT3G17100, AT3G19240, AT3G27250, AT3G30214, AT3G31945, AT3G33055, AT3G33058, AT3G43425, AT3G45730, AT3G46020, AT3G47230, AT3G48195, AT3G48344, AT3G49790, AT3G50120, AT3G56590, AT3G58050,
AT3G60450, AT3G60670, AT4G00300, AT4G01200, AT4G05300, AT4G06700, AT4G06702, AT4G08455, AT4G12650, AT4G14060, AT4G14805, AT4G16060, AT4G19950, AT4G24015, AT4G26540, AT4G26650, AT4G32160, AT4G36648, AT4G37432, AT5G03490, AT5G04610, AT5G16110, AT5G16210, AT5G16280, AT5G22794,
AT5G24480, AT5G25070, AT5G28040, AT5G35870, AT5G41835, AT5G42090, AT5G44050, AT5G44320, AT5G44680, AT5G47390, AT5G47480, AT5G47620, AT5G48570, AT5G48655, AT5G49945, AT5G51180, AT5G51790, AT5G53140, AT5G55640, AT5G56050, AT5G59940, AT5G60460, AT5G64180, AT5G64572, AVA-P2,
BZIP17, c-NAD-MDH1, CAF1b, CCR1, CDT1A, cICDH, CYP51G1, CYTC-1, ECI1, ERF1-1, EXO70D1, EYE, FBL17, FKBP15-1, FRD3, GAMT2, GATA15, GAUT14, GDI2, GDPD2, GR-RBP1, GSTF10, GUT15, HSC70-1, HSP60-2,
JAL34, LACS8, LAP5, LAS, MAP3KA, MAPKKK5, MC4, MIR159a, MYB98, NAC010, NAC015, NAC101, NAI2, NAM, NF-YC10, NPSN11, NUDT22, OFP13, p24beta2, PFK5, PFN2, PGM3, PMR6, PPCK2, PRF1,
PRF5, PUB26, QUA1, RAN3, RCI2A, RS31a, SEC61 BETA, STT3A, TCP15, TLP10, TRO, Tudor1, Tudor2, UDG4, UGD2, UGD3, UGT71C4, VAP27-1, VEP1, VTI1B, WNK10, XTH29, XXT3, XXT5

Transcription factor: GATA19 (AT4G36620)
